# developmental and epileptic encephalopathy 29

Organism: Mus musculus
Source: Alliance of Genome Resources disease annotations
Evidence codes: IEA electronic annotation

A developmental and epileptic encephalopathy characterized by onset in the first months of life of refractory myoclonic seizures, poor overall growth, congenital microcephaly with cerebral atrophy and impaired myelination on brain imaging, spasticity with abnormal movements, peripheral neuropathy, and poor visual fixation that has material basis in homozygous or compound heterozygous mutation in the AARS1 gene on chromosome 16q22.

Associated genes (1):
- Aars1 (alanyl-tRNA synthetase 1): implicated via orthology, IEA based on AARS1 (Hsa)

Identifier: DOID:0080451
Synonyms: DEE29; early infantile epileptic encephalopathy 29; EIEE29
Parent terms: is a early infantile epileptic encephalopathy; is a autosomal recessive disease; is a developmental and epileptic encephalopathy
